Organism: Xenopus laevis
Source: Alliance of Genome Resources disease annotations
Evidence codes: IEA electronic annotation

Associated genes (1):
- gtf2e2.L (general transcription factor IIE subunit 2 L homeolog): implicated via orthology, IEA based on GTF2E2 (Hsa)

Disease: nonphotosensitive trichothiodystrophy 6
A nonphotosensitive trichothiodystrophy that has material basis in homozygous or compound heterozygous mutation in the GTF2E2 gene on chromosome 8p12.
Identifier: DOID:0111872
Synonyms: trichothiodystrophy-6; TTD6
Parent terms: is a autosomal recessive disease; is a nonphotosensitive trichothiodystrophy
